GO term: platelet activation
Species: Homo sapiens
Database: Gene Ontology annotations
Description: A series of progressive, overlapping events triggered by exposure of the platelets to subendothelial tissue. These events include shape change, adhesiveness, aggregation, and release reactions. When carried through to completion, these events lead to the formation of a stable hemostatic plug.
Identifier: GO:0030168
Synonyms: blood coagulation, platelet activation
Parent terms: is a cell activation; part of blood coagulation
Child terms with annotated genes: platelet aggregation (38)
Aspect: biological process
Evidence codes: IBA biological aspect of ancestor; IDA direct assay; IEA electronic annotation; IEP expression pattern; IMP mutant phenotype; ISS sequence or structural similarity; NAS non-traceable author statement; TAS traceable author statement

Genes annotated directly (30):
- ADAMTS13 (ADAM metallopeptidase with thrombospondin type 1 motif 13): involved in, NAS PMID:11557746
- AXL (AXL receptor tyrosine kinase): involved in, IBA
- BLOC1S3 (biogenesis of lysosomal organelles complex 1 subunit 3): involved in, IMP PMID:16385460
- CD40 (CD40 molecule): involved in, NAS PMID:9468137
- CD40LG (CD40 ligand): involved in, IDA PMID:9468137
- CD9 (CD9 molecule): involved in, NAS PMID:2037603
- COL3A1 (collagen type III alpha 1 chain): involved in, NAS PMID:9573018
- CTSG (cathepsin G): involved in, IDA PMID:10702240
- F2 (coagulation factor II, thrombin): involved in, IDA PMID:9038223; IBA
- F2R (coagulation factor II thrombin receptor): involved in, IDA PMID:9038223
- F2RL3 (F2R like thrombin or trypsin receptor 3): involved in, IDA PMID:10702240; TAS; IEA
- GP1BA (glycoprotein Ib platelet subunit alpha): involved in, TAS PMID:12855810
- GP1BB (glycoprotein Ib platelet subunit beta): involved in, NAS PMID:12871509
- GP6 (glycoprotein VI platelet): involved in, NAS PMID:11027634
- HRG (histidine rich glycoprotein): involved in, IDA PMID:19903770
- IL6 (interleukin 6): involved in, TAS PMID:7831669
- ITGB3 (integrin subunit beta 3): involved in, IMP PMID:15466936
- ITPR3 (inositol 1,4,5-trisphosphate receptor type 3): involved in, IDA PMID:10828023
- PDPN (podoplanin): involved in, TAS PMID:18215137
- PF4 (platelet factor 4): involved in, IDA PMID:11685038
- PIK3CA (phosphatidylinositol-4,5-bisphosphate 3-kinase catalytic subunit alpha): involved in, TAS PMID:21035500
- PIK3CB (phosphatidylinositol-4,5-bisphosphate 3-kinase catalytic subunit beta): involved in, TAS PMID:21035500
- PLSCR1 (phospholipid scramblase 1): involved in, NAS PMID:9218461
- PPIA (peptidylprolyl isomerase A): involved in, ISS
- RAP2B (RAP2B, member of RAS oncogene family): involved in, IDA PMID:18582561
- RASA3 (RAS p21 protein activator 3): involved in, IDA PMID:10828023
- SAA1 (serum amyloid A1): involved in, NAS PMID:1697614
- TREML1 (triggering receptor expressed on myeloid cells like 1): involved in, IEP PMID:15128762; IBA; IEA
- TYRO3 (TYRO3 protein tyrosine kinase): involved in, ISS
- VWF (von Willebrand factor): involved in, NAS PMID:12871509; IDA PMID:8565074; IEA

Genes annotated directly: involved in, TAS (7):
F2RL2, LCK, MAPK14, P2RY12, PLCG2, SRC, SYK

Genes annotated directly: involved in, TAS; IEA (13):
DGKA, DGKB, DGKD, DGKE, DGKG, DGKH, DGKI, DGKK, DGKQ, DGKZ, VAV1, VAV2, VAV3

Genes annotated directly: involved in, IEA (7):
FGA, FGG, ADRA2A, ADRA2B, FGB, ADRA2C, P2RY1

Shown not to apply (1):
- ACTN1 (actinin alpha 1): involved in, IMP PMID:24069336

Further genes annotated to more specific terms (28):
ACTG1, METAP1, STXBP1, UBASH3B, MYL9, SLC6A4, PLEK, TUBB1, GNAS, PEAR1, HBB, PIK3CG, STXBP3, CLIC1, BLOC1S4, FLNA, CSRP1, TLN1, HSPB1, GATA1, ILK, ENTPD1, FERMT3, VCL, ACTB,
FIBP, MYL12A, PDGFRA
